ubiquitin ligase complex
Aspergillus nidulans FGSC A4, Gene Ontology annotations

A protein complex that includes a ubiquitin-protein ligase and enables ubiquitin protein ligase activity. The complex also contains other proteins that may confer substrate specificity on the complex.

Identifier: GO:0000151
Parent terms: is a intracellular protein-containing complex; is a transferase complex
Child terms with annotated genes: nuclear ubiquitin ligase complex (22); cytoplasmic ubiquitin ligase complex (3); cullin-RING ubiquitin ligase complex (43); HULC complex (2); GID complex (6); Dsc E3 ubiquitin ligase complex (3); Rad6-Rad18 complex (1)
Aspect: cellular component
Evidence codes: IBA biological aspect of ancestor; IEA electronic annotation

Genes annotated directly: part of, IEA (4):
hulA ANIA_06906 ANIA_10556 ANIA_05906

Genes annotated directly: part of, IBA (8):
- ANIA_06908 (FHA domain protein)
- ANIA_03689 (RING finger protein)
- ANIA_09320 (uncharacterized protein)
- ANIA_02961 (HECT-type E3 ubiquitin transferase)
- ANIA_03923 (putative ubiquitin-protein ligase E3 component (UBR1))
- ANIA_01995 (uncharacterized protein)
- ANIA_06609 (RBR-type E3 ubiquitin transferase)
- ANIA_07501 (uncharacterized protein)

Further genes annotated to more specific terms (59):
- uvsH
- ANIA_09424 (cyclin-dependent protein kinase regulatory subunit CKS1)
- bimA
- ANIA_04800 (WD40 repeat domain-containing protein)
- ANIA_06261 (uncharacterized protein)
- ANIA_04535 (F-box domain protein)
- ANIA_07338 (ubiquitin-conjugating enzyme E2)
- ANIA_10008 (cullin family protein)
- skpA (SCF ubiquitin ligase subunit skpA)
- sconB
- ANIA_08002 (anaphase promoting complex subunit CDC16)
- ANIA_04074 (GID4/VID24 family protein)
- ANIA_10363 (DSC4 family protein)
- fyv10
- ANIA_06086 (SCF ubiquitin ligase complex subunit HRT3)
- ANIA_00287 (WD repeat-containing protein)
- ANIA_08258 (E2 ubiquitin-conjugating protein UBC7)
- ANIA_05157 (armadillo repeat protein)
- ANIA_08017 (uncharacterized protein)
- ANIA_02965 (protein cdhA)
- ANIA_08909 (F-box protein)
- ANIA_08013 (anaphase promoting complex subunit CDC23)
- bimE
- ANIA_05133 (uncharacterized protein)
- ANIA_06905 (putative RING finger domain protein)
- ANIA_09113 (Leucine Rich Repeat domain protein)
- ANIA_04510 (protein fbxA)
- ANIA_00905 (putative anaphase-promoting complex component Cut20/Apc4)
- ANIA_04272 (DNA repair protein RAD16)
- ANIA_11164 (putative Ran-binding protein (RanBP10))
- dscA (ubiquitin-protein ligase dscA)
- ANIA_04735 (putative anaphase-promoting complex subunit Apc5)
- grrA
- ANIA_10258 (anaphase promoting complex subunit 2)
- ANIA_00436 (ubiquitin-protein ligase RMD5)
- ANIA_02214 (WD40 repeat domain-containing protein)
- culA (cullin CDC53)
- ANIA_01982 (WD40 repeat domain-containing protein)
- ANIA_06179 (NEDD8 family protein RUB1)
- ANIA_00814 (protein cdc20)
- ANIA_09003 (uncharacterized protein)
- ANIA_10241 (DSC3 family protein)
- ANIA_00319 (uncharacterized protein)
- ANIA_06574 (E3 ubiquitin-protein ligase BRE1)
- ANIA_04237 (uncharacterized protein)
- ANIA_00911 (anaphase promoting complex subunit DOC1)
- ANIA_03939 (cullin culC)
- ANIA_08051 (F-box domain protein)
- ANIA_05209 (F-box protein)
- ANIA_10206 (CDC26 family anaphase-promoting complex subunit)
- uvsJ
- ANIA_03111 (CDC26 family anaphase-promoting complex subunit)
- ANIA_10394 (anaphase promoting complex subunit 11)
- ANIA_02861 (F-box/WD repeat-containing protein)
- ANIA_00226 (putative ubiquitin conjugating enzyme (UbcC))
- ANIA_10434 (BRCT domain-containing protein)
- ANIA_06854 (Apc13 domain protein)
- ANIA_08844 (SCF ubiquitin ligase complex subunit rbxA)
- npl4 (nuclear protein localization protein 4)
